Organism: Homo sapiens
Source: Enrichr library Jensen TISSUES
Set type: genes or proteins expressed in a tissue or cell type
Resource: http://tissues.jensenlab.org/

Genes (16):
AFTPH AHSP ASRGL1 COLQ EDN1 FOXF1 GDF1 GJA5 HCN4 LINC01081 LINC01082 NKX2-6 PCLAF PIK3CD PVR USH1G

Gene list: Pulmonary_vein
